# Dppa2 (developmental pluripotency associated 2)

Organism: Mus musculus
Source: TransmiR v3, ChIP-seq

Level 1: binding at a predicted promoter (174):
mmu-mir-7053, mmu-mir-126a, mmu-mir-5129, mmu-mir-5623, mmu-mir-15a, mmu-mir-718, mmu-mir-3086, mmu-mir-6236, mmu-mir-1945, mmu-mir-598, mmu-mir-8106, mmu-mir-218-2, mmu-mir-6337, mmu-mir-7216, mmu-mir-152, mmu-mir-196b, mmu-mir-7654, mmu-mir-7012, mmu-mir-8111, mmu-mir-3079, mmu-mir-379, mmu-mir-7087, mmu-mir-5126, mmu-mir-5101, mmu-mir-5135,
mmu-mir-6403, mmu-mir-199a-1, mmu-mir-1271, mmu-mir-12205, mmu-mir-9768, mmu-mir-6991, mmu-mir-1192, mmu-mir-100, mmu-mir-9718, mmu-mir-7085, mmu-mir-219c, mmu-mir-3474, mmu-mir-5113, mmu-mir-6999, mmu-mir-12192, mmu-mir-7011, mmu-mir-3105, mmu-let-7i, mmu-mir-7673, mmu-mir-6402, mmu-mir-12181, mmu-mir-3078, mmu-mir-5098, mmu-mir-7004, mmu-mir-383,
mmu-mir-203b, mmu-mir-7089, mmu-mir-3080, mmu-mir-21b, mmu-mir-1898, mmu-mir-1932, mmu-mir-804, mmu-mir-9-1, mmu-mir-6990, mmu-mir-6409, mmu-mir-1b, mmu-mir-7687, mmu-mir-455, mmu-mir-124-1, mmu-mir-451a, mmu-mir-6546, mmu-mir-6976, mmu-mir-9-2, mmu-mir-6995, mmu-mir-32, mmu-mir-6982, mmu-mir-1970c, mmu-mir-12201, mmu-mir-1197, mmu-mir-692-2,
mmu-mir-8109, mmu-mir-758, mmu-mir-331, mmu-mir-1931, mmu-mir-6377, mmu-mir-21c, mmu-mir-10a, mmu-mir-329, mmu-mir-7047, mmu-mir-6908, mmu-mir-3074-2, mmu-mir-12203, mmu-let-7c-2, mmu-mir-7073, mmu-mir-1291, mmu-mir-1905, mmu-mir-107, mmu-mir-3471-1, mmu-mir-1843a, mmu-mir-3971, mmu-mir-12200, mmu-mir-706, mmu-mir-7658, mmu-mir-1953, mmu-mir-7220,
mmu-mir-8114, mmu-mir-323, mmu-mir-187, mmu-mir-1903, mmu-mir-8097, mmu-mir-144, mmu-mir-7031, mmu-mir-6369, mmu-mir-6919, mmu-mir-26b, mmu-mir-7001, mmu-mir-342, mmu-mir-6948, mmu-mir-6980, mmu-mir-12180, mmu-mir-6539, mmu-mir-1902, mmu-mir-1901, mmu-mir-701, mmu-mir-744, mmu-mir-6981, mmu-mir-7239, mmu-mir-149, mmu-mir-7025, mmu-let-7a-2,
mmu-mir-483, mmu-mir-125b-1, mmu-mir-7044, mmu-mir-681, mmu-mir-33, mmu-mir-6941, mmu-mir-7070, mmu-mir-692-3, mmu-mir-3069, mmu-mir-7042, mmu-mir-411, mmu-mir-3473c, mmu-mir-3093, mmu-mir-7050, mmu-mir-101c, mmu-mir-7659, mmu-mir-9b-1, mmu-mir-3087, mmu-mir-1895, mmu-mir-12206, mmu-mir-3104, mmu-mir-12191, mmu-mir-3968, mmu-mir-7655, mmu-mir-690,
mmu-mir-16-1, mmu-mir-219b, mmu-mir-7663, mmu-mir-6963, mmu-mir-9b-3, mmu-mir-615, mmu-mir-8120, mmu-mir-5046, mmu-mir-3082, mmu-mir-5132, mmu-mir-6933, mmu-mir-3057, mmu-mir-1930, mmu-mir-6939, mmu-mir-1231, mmu-mir-380, mmu-mir-7033, mmu-mir-299a, mmu-mir-7065, mmu-let-7b, mmu-mir-7240, mmu-mir-551b, mmu-mir-1942, mmu-mir-7000

Level 2: binding at a promoter supported by high-throughput data (179):
mmu-mir-7225, mmu-mir-7064, mmu-mir-8108, mmu-mir-5106, mmu-mir-7578, mmu-mir-7662, mmu-mir-7080, mmu-mir-1190, mmu-mir-6915, mmu-mir-1981, mmu-mir-6384, mmu-mir-18b, mmu-mir-34b, mmu-mir-1966, mmu-mir-7058, mmu-mir-7019, mmu-mir-6391, mmu-mir-188, mmu-mir-5619, mmu-mir-501, mmu-mir-7057, mmu-mir-3967, mmu-mir-181c, mmu-mir-92a-2, mmu-mir-7231,
mmu-mir-340, mmu-mir-5131, mmu-mir-7118, mmu-mir-6407, mmu-mir-6392, mmu-mir-3067, mmu-mir-5710, mmu-mir-3058, mmu-mir-181d, mmu-mir-335, mmu-mir-135b, mmu-mir-350, mmu-mir-491, mmu-mir-20b, mmu-mir-5709, mmu-mir-5130, mmu-mir-29b-2, mmu-mir-7672, mmu-mir-128-1, mmu-mir-7071, mmu-mir-7235, mmu-mir-7061, mmu-mir-6961, mmu-mir-6400, mmu-mir-692-1,
mmu-mir-6896, mmu-mir-1943, mmu-mir-1929, mmu-mir-3106, mmu-mir-3473f, mmu-mir-7648, mmu-mir-6920, mmu-mir-8116, mmu-mir-7666, mmu-mir-338, mmu-mir-6974, mmu-mir-155, mmu-mir-7238, mmu-mir-500, mmu-mir-9-3, mmu-mir-1247, mmu-mir-7682, mmu-mir-879, mmu-mir-7077, mmu-mir-504, mmu-mir-3081, mmu-mir-3547, mmu-mir-873a, mmu-mir-6986, mmu-mir-694,
mmu-mir-6985, mmu-mir-6405, mmu-mir-705, mmu-mir-7005, mmu-mir-6959, mmu-mir-717, mmu-mir-6997, mmu-mir-7023, mmu-mir-7003, mmu-mir-486b, mmu-mir-3473a, mmu-mir-6979, mmu-mir-7026, mmu-mir-1954, mmu-mir-1893, mmu-mir-7665, mmu-mir-106a, mmu-mir-6399, mmu-mir-7243, mmu-mir-6914, mmu-mir-6984, mmu-mir-486a, mmu-mir-34c, mmu-mir-7236, mmu-mir-7219,
mmu-mir-672, mmu-mir-1962, mmu-mir-6996, mmu-mir-148a, mmu-mir-7117, mmu-mir-6958, mmu-mir-203, mmu-mir-6394, mmu-mir-29c, mmu-mir-704, mmu-mir-3103, mmu-mir-3108, mmu-mir-1224, mmu-mir-592, mmu-mir-1948, mmu-mir-3095, mmu-mir-103-2, mmu-mir-1668, mmu-mir-30c-2, mmu-mir-1947, mmu-mir-6940, mmu-mir-6906, mmu-mir-7041, mmu-mir-6993, mmu-mir-7226,
mmu-mir-6353, mmu-mir-6335, mmu-mir-6973b, mmu-mir-30a, mmu-mir-8095, mmu-mir-151, mmu-mir-7675, mmu-mir-375, mmu-mir-876, mmu-mir-200c, mmu-mir-719, mmu-mir-7677, mmu-mir-3473g, mmu-mir-7078, mmu-mir-574, mmu-mir-7212, mmu-mir-1199, mmu-mir-676, mmu-mir-7092, mmu-mir-5617, mmu-mir-708, mmu-mir-10b, mmu-mir-3112, mmu-mir-31, mmu-mir-505,
mmu-mir-6538, mmu-mir-219a-2, mmu-mir-7657, mmu-mir-5128, mmu-mir-7056, mmu-mir-141, mmu-mir-8092, mmu-mir-153, mmu-mir-3473d, mmu-mir-345, mmu-mir-5618, mmu-mir-19b-2, mmu-mir-6897, mmu-mir-363, mmu-mir-1968, mmu-mir-763, mmu-mir-6964, mmu-mir-8100, mmu-mir-5624, mmu-mir-7224, mmu-mir-8104, mmu-mir-6953, mmu-mir-6904, mmu-mir-6901, mmu-mir-532,
mmu-mir-6241, mmu-mir-124-3, mmu-mir-6937, mmu-mir-362
